# compound 46 [PMID: 25268943]

Organism: Homo sapiens
Source: Probes & Drugs

Targets (5):
- NPFFR1 (neuropeptide FF receptor 1): antagonist; biochemical pActivity 7.09; cellular pActivity 6.27
- NPFFR2 (neuropeptide FF receptor 2): antagonist; biochemical pActivity 5.85; cellular pActivity 5.85
- OPRD1 (opioid receptor delta 1): cellular pActivity 5.6
- OPRK1 (opioid receptor kappa 1): cellular pActivity 6.65
- OPRM1 (opioid receptor mu 1): cellular pActivity 6.7
